Organism: Bos taurus
Source: Gene Ontology annotations
Aspect: biological process
Evidence codes: IEA electronic annotation

Genes annotated directly (2):
- DCK (deoxycytidine kinase): involved in, IEA
- ADA (adenosine deaminase): involved in, IEA

Further genes annotated to more specific terms (14):
ADK, ADSL, AMPD1, AMPD2, AMPD3, APRT, DGUOK, E1BA06, HPRT1, LOC790312, NAPRT, NMNAT1, NMNAT2, PNP

GO term: purine nucleotide salvage
Any process which produces a purine nucleotide from derivatives of it, without de novo synthesis.
Identifier: GO:0032261
Parent terms: is a purine nucleotide biosynthetic process; is a purine-containing compound salvage; is a nucleotide salvage
Child terms with annotated genes: NAD+ biosynthetic process via the salvage pathway (5); purine ribonucleotide salvage (9); purine deoxyribonucleotide salvage (1)
